Organism: Mus musculus
Source: miEAA, miRTarBase mature

microRNAs (2):
mmu-miR-181a-5p mmu-miR-15a-5p

microRNA set: Sec11a
